# Phosphate-1 iModulon

Organism: Escherichia coli K-12 MG1655
Source: iModulonDB, dataset precise1k
Method: independent component analysis of an RNA expression compendium
Expression variance explained: 0.09%

Member genes:
- phoE (b0241): outer membrane porin PhoE [Cell wall/membrane/envelope biogenesis]
- phoA (b0383): alkaline phosphatase [Inorganic ion transport and metabolism]
- phoB (b0399): DNA-binding transcriptional dual regulator PhoB [Transcription]
- phoU (b3724): negative regulator of the pho regulon [Inorganic ion transport and metabolism]
- pstB (b3725): phosphate ABC transporter ATP binding subunit [Inorganic ion transport and metabolism]
- pstA (b3726): phosphate ABC transporter membrane subunit PstA [Inorganic ion transport and metabolism]
- pstC (b3727): phosphate ABC transporter membrane subunit PstC [Inorganic ion transport and metabolism]
- pstS (b3728): phosphate ABC transporter periplasmic binding protein [Inorganic ion transport and metabolism]

Regulator: PhoB
Function: Inorganic phosphate sensing, transport, and production
Category: Uncharacterized
Overlap with the known regulon: precision 100%, recall 17%
